Gene list: trimethylthiazole chemotaxis defective WBPhenotype:0001086
Species: Caenorhabditis elegans
Database: WormEnrichr library Phenotypes WormBase 2018
Set type: genes associated with a phenotype

Genes (10):
- egl-4 (cGMP-dependent protein kinase;cGMP-dependent protein kinase egl-4)
- R13H8.5 (ncRNA)
- odr-4 (Odorant response abnormal protein 4)
- egl-32
- odr-3 (Guanine nucleotide-binding protein alpha-17 subunit)
- R13H8.3 (ncRNA)
- odr-6
- R13H8.4 (ncRNA)
- daf-16 (Forkhead box protein O)
- odr-7 (Nuclear hormone receptor family member odr-7)
